megakaryocyte development (GO:0035855)
Mus musculus, miEAA, GO Annotations indirect mature

microRNAs (54):
mmu-miR-335-3p mmu-miR-297a-5p mmu-miR-136-5p mmu-miR-124-3p mmu-miR-132-3p mmu-miR-9-5p mmu-miR-590-3p mmu-miR-877-5p mmu-miR-181a-5p mmu-miR-149-5p mmu-miR-297b-5p mmu-miR-344e-3p mmu-miR-3964 mmu-miR-221-3p mmu-miR-1187 mmu-miR-1198-5p mmu-miR-1839-5p mmu-miR-511-3p mmu-miR-324-3p mmu-miR-223-3p mmu-miR-344d-3p mmu-miR-410-3p mmu-miR-190a-5p mmu-miR-20a-5p mmu-miR-466l-5p
mmu-miR-193b-3p mmu-miR-466p-5p mmu-miR-340-5p mmu-miR-1a-3p mmu-miR-1943-5p mmu-let-7b-5p mmu-miR-146a-5p mmu-miR-15a-5p mmu-miR-125b-1-3p mmu-miR-297c-5p mmu-miR-133a-3p mmu-miR-222-3p mmu-miR-466e-5p mmu-miR-425-5p mmu-miR-3100-3p mmu-miR-466a-5p mmu-miR-542-3p mmu-miR-150-5p mmu-miR-26a-5p mmu-miR-126a-3p mmu-miR-466k mmu-miR-466d-5p mmu-miR-466i-5p mmu-miR-30e-5p mmu-miR-17-5p
mmu-miR-125b-5p mmu-miR-126a-5p mmu-miR-24-3p mmu-miR-541-5p
